intracellular copper ion homeostasis (GO:0006878)
Arabidopsis thaliana, miEAA, GO Annotations indirect mature

microRNAs (3):
- ath-miR398a-3p
- ath-miR398b-3p
- ath-miR398c-3p
